Organism: Caenorhabditis elegans
Source: WormBase anatomy annotations

Genes expressed here (1):
- lin-29 (C2H2-type domain-containing protein;Zinc finger transcription factor lin-29): WBPaper00003403

Structure: B.arp
post-embryonic cell of pedigree B.arp
Identifier: WBbt:0007068
Parent terms: is a post-embryonic cell
